Organism: Homo sapiens
Source: ChEA3 tissue library, breast
Content: genes co-expressed with the factor in samples of this tissue

Co-expressed genes (300):
ZNF302, GMFB, RPS6KA6, PCDH9, KCNJ2, NCALD, FGF23, NABP1, NEUROD2, RPSAP48, LRRC69, PRRG3, KCNJ3, RP11-38O23.4, TRIM13, ATAD3C, DPPA4, PLEKHA3, HEPACAM, NBPF9, GDPGP1, CNNM2, TNFSF13B, ZNG1C, RAD54L2,
PSG2, LCMT2, SLITRK5, CADM1, RO60, KCNJ15, DNMT3A, RP11-484L7.1, SINHCAFP3, SLITRK4, BTN3A2, PHACTR1, RAB12, KCNJ6, NEUROD1, C3orf62, PCBD2, VDAC1P8, NRDE2, RP11-354K4.1, TTL, MAFF, CACNA1D, STAG2, HLA-DQA1,
SSTR2, CCDC180, PIAS2, PSMG4, MDM4, BORCS8, BTBD9, NEDD4L, PDK1, LENG9, USP8, AC006509.7, AFG2A, CCDC66, RIPOR2, RP11-631M6.2, MARVELD2, ZPR1, EXOSC6, RP11-290O12.1, SLC4A1, KCNK6, SCYL3, YAF2, RPLP0P2,
SREK1IP1, SP100, SCAND2P, SOX11, PGM2L1, DOCK7, CCDC34, RP11-454F8.2, SDCCAG8, NUCLEOLINP1, HLA-V, PPIAL4G, ZNF397, YIPF4, AGBL3, ZNF562, WNT2B, PALS2, SEPTIN7P2, ZNF621, AC133965.1, DNASE1, RNFT2, HOOK3, RPL37A,
CLDN22, ZC3H8, DMAC2L, AC007040.11, INTS6, RP11-324H7.1, CTC-554D6.1, HMGB1P21, EFNA5, UPF3A, CWF19L2, TOR1AIP2, LDHC, BCORP1, TAOK3, ZNF891, PPP1R12A, RP4-814D15.2, MGA, NDUFA9, ZNF585B, GOLGA6L10, HSPBAP1, FEM1A, CEP41,
TVP23A, POLR3GL, RPS26, RP11-673C5.1, NDUFV3, RTF1, MROH7, SMAD2, CHST12, HMGN1P8, UPF2, ORAI2, ZSWIM7, KRT26, NBPF20, ZNF451, TM4SF20, FAM133DP, CFAP107, RPS15AP10, ABI2, ST8SIA1, RP11-8L18.2, MCMDC2, IFT38,
BBIP1, MAPKAPK5, N4BP2L2, AC073065.3, AC013439.4, PAQR8, CNOT2, AAK1, ANKRD20A4P, AC005752.10, SHOX, RHOQP1, NUDCD2, PARP11, LRIG2, ANKRD20A1, SCLY, HMGB1P3, ZNF708, RNF115, EME1, ZNF26, LIMD1, PIN4, AC074141.3,
PTCD3, CIRSR, PAFAH1B2, GABPB2, CARD8, PRELID2, FRG1, SRGAP1, RP11-504P24.3, TAMM41, CHRNE, ZNF419, DCAF16, LARP1B, OR7E13P, GAD2, MMS22L, RP11-44F14.1, EFCAB5, Z97634.3, MTO1, SLC4A1AP, SLC5A12, TBC1D3I, MAVS,
ZNF714, AGO3, GRK4, LYAR, CATSPERH, EVI5, DNAH14, ZNF502, CTC-559E9.13, RP11-560B16.5, GANC, KRTAP4-16, AC159540.14, LST1, NDUFAF5, SCAI, DYNC2I1, NCOR1, KNOP1, TTF1, RP11-353N4.5, RP11-179A10.2, MIA2, RP11-569A2.2, ABRAXAS1,
ZFP82, PTGDR2, ZNF268, MYLK3, LSAMP, EFCAB10, MRE11, POFUT4, MC5R, SUGT1, SLC35E3, CWC15, RPL34, HNRNPA1P54, METAP2, TIGD1, GK5, CEP152, WBP4, MBD5, SLITRK2, GPATCH1, SNRNP35, GPC2, CSTPP1,
PPM1K, SENP5, CHD2, BTBD7P1, PHC3, SREK1, NOPCHAP1, SNRPD1, ADAT2, RSRC1, ING2, DALRD3, AC000367.1, GPR82, SLC25A16, AC098614.2, NEMF, CFAP70, TARM1, ZNF493, POU2F2, PTBP2, RBM26, SBNO1, GPM6A,
IL1RAPL1, ZNF280D, ACOT13, AC027612.6, FAM149B1, TFAP4, RBM25, NSUN4, KANSL1L, DPP6, ZBTB37, LRRTM2, COL19A1, MRPS31, PUS7L, RP11-358L22.2, RP11-44M6.3, RNF168, RSBN1L, UQCC5, NKAPD1, RPS6KA5, OPRM1, TAS2R4, ONECUT3

Transcription factor: ZNF121 (zinc finger protein 121)
